Organism: Bos taurus
Source: Gene Ontology annotations
Aspect: biological process
Evidence codes: IEA electronic annotation

Genes annotated directly (2):
- NEUROG1 (neurogenin 1): involved in, IEA
- TIFAB (TIFA inhibitor): involved in, IEA

GO term: peristalsis
A wavelike sequence of involuntary muscular contraction and relaxation that passes along a tubelike structure, such as the intestine, impelling the contents onwards.
Identifier: GO:0030432
Parent terms: is a phasic smooth muscle contraction
